# AP-1 transcription factor network

Organism: Rattus norvegicus
Source: NCI-Nature Pathway Interaction Database, Enrichment Map gene sets
Note: members projected from human orthologs

Genes (60):
- Acta1 (actin, alpha 1, skeletal muscle)
- Agt (angiotensinogen)
- Atf2 (activating transcription factor 2)
- Atf3 (activating transcription factor 3)
- Bag1 (BAG cochaperone 1)
- Bcl2l11 (Bcl2-like 11)
- Cbfb (core-binding factor subunit beta)
- Ccl12 (C-C motif chemokine ligand 12)
- Ccn1 (cellular communication network factor 1)
- Ccnd1 (cyclin D1)
- Cdk1 (cyclin-dependent kinase 1)
- Cdkn1b (cyclin-dependent kinase inhibitor 1B)
- Cdkn2a (cyclin-dependent kinase inhibitor 2A)
- Col1a2 (collagen type I alpha 2 chain)
- Cops5 (COP9 signalosome subunit 5)
- Creb1 (cAMP responsive element binding protein 1)
- Csf2 (colony stimulating factor 2)
- Ctnnb1 (catenin beta 1)
- Dmp1 (dentin matrix acidic phosphoprotein 1)
- Dmtf1 (cyclin D binding myb-like transcription factor 1)
- Dusp1 (dual specificity phosphatase 1)
- Edn1 (endothelin 1)
- Egr1 (early growth response 1)
- Elf1 (E74 like ETS transcription factor 1)
- Esr1 (estrogen receptor 1)
- Ets1 (ETS proto-oncogene 1, transcription factor)
- Fabp4 (fatty acid binding protein 4)
- Fos (Fos proto-oncogene, AP-1 transcription factor subunit)
- Fosl1 (FOS like 1, AP-1 transcription factor subunit)
- Gata2 (GATA binding protein 2)
- Gja1 (gap junction protein, alpha 1)
- Hif1a (hypoxia inducible factor 1 subunit alpha)
- Ifng (interferon gamma)
- Il10 (interleukin 10)
- Il2 (interleukin 2)
- Il4 (interleukin 4)
- Il5 (interleukin 5)
- Il6 (interleukin 6)
- Jun (Jun proto-oncogene, AP-1 transcription factor subunit)
- Junb (JunB proto-oncogene, AP-1 transcription factor subunit)
- Jund (JunD proto-oncogene, AP-1 transcription factor subunit)
- Maf (MAF bZIP transcription factor)
- Mafg (MAF bZIP transcription factor G)
- Mmp1 (matrix metallopeptidase 1)
- Mmp9 (matrix metallopeptidase 9)
- Mt2 (metallothionein 2)
- Myc (MYC proto-oncogene, bHLH transcription factor)
- Nfatc3 (nuclear factor of activated T-cells 3)
- Nppa (natriuretic peptide A)
- Nr3c1 (nuclear receptor subfamily 3, group C, member 1)
- Nts (neurotensin)
- Penk (proenkephalin)
- Plau (plasminogen activator, urokinase)
- Pten (phosphatase and tensin homolog)
- Sp1 (Sp1 transcription factor)
- Tcf7l2 (transcription factor 7 like 2)
- Tgfb1 (transforming growth factor, beta 1)
- Th (tyrosine hydroxylase)
- Timp1 (TIMP metallopeptidase inhibitor 1)
- Tp53 (tumor protein p53)
